resistance to chemicals: increased (salicylic acid)
Saccharomyces cerevisiae S288C, Saccharomyces Genome Database phenotype annotations

Parent terms: is a resistance to chemicals: increased

Genes whose perturbation gives this phenotype (1):
- YRR1 (Yrr1p): gain of function, heterozygous diploid PMID:23545261
